Hormone refractory prostate cancer
Homo sapiens, Enrichr library DisGeNET

Set type: genes associated with a disease
Resource: https://www.disgenet.org

Genes (134):
IGFBP2, HTR4, CXCL8, HSPB3, HTR2B, CTSK, NPEPPS, MIR449A, DNAH5, TGFB1I1, MIR146A, PTEN, EIF4E, EGFR, STAT3, KLK3, DNMT1, AGER, SIRT1, H4C3, TP53, IL2, PIK3CG, XIAP, PSAT1,
PCBP4, REN, GDF15, PAG1, C1orf52, PLK1, CTAG1A, LIN28B, EZH2, FN1, H4C11, GRP, H4C16, AGR2, DNAAF3, LRRC4, HSPA4, ENPEP, MIR145, HAGLR, HSPB1, GAK, IL4, ANXA1, H4C6,
CYP17A1, MET, TNK2, FGFR2, TNF, CLU, H4C4, ABCG2, MIR21, H4C8, UGT2B15, WDR5, PLAG1, PROM1, GNRH1, SEMA6A, IGFBP6, BAX, FKBP4, AR, CREBBP, TGFB1, PA2G4, H4C14, BBS2,
KDR, PSIP1, PARP1, CTAG1B, PIK3CD, PTGS2, GSTP1, IL6R, CASP3, NR3C1, ERBB2, JAK2, BCL2, H4C12, ERBB3, HOTAIR, H4C9, MIR221, FOXM1, IL6, PCBD1, SRD5A3, H4C15, MUC1, PROS1,
MALAT1, HNRNPC, H4C13, ESR1, HMGB1, BGLAP, CASP8, AHR, IFNG, DNAI1, TARP, PIK3CB, AKT1, FGF8, ANXA7, TPT1, MIR34A, PIK3CA, HSPB2, HMOX1, ELOC, OPN1LW, ESR2, FOLH1, HNRNPDL,
COL11A2, PIM1, H4C1, MSMB, MAP2K7, H4C2, H4C5, KLK5, RMC1
